Organism: Homo sapiens
Source: miEAA, NPInter precursor

microRNAs (1):
- hsa-mir-6766

microRNA set: NONHSAG029356
